1-benzoyl-N-phenylpyrazole-3-carboxamide
Homo sapiens, DSigDB

Evidence: Therapeutic Target Database

Inhibitor (4):
ELANE, F2, KLKB1, PLAU
